GO term: response to auditory stimulus
Species: Gallus gallus
Database: Gene Ontology annotations
Description: Any process that results in a change in state or activity of a cell or an organism (in terms of movement, secretion, enzyme production, gene expression, etc.) as a result of an auditory stimulus.
Identifier: GO:0010996
Synonyms: response to sound; response to sound stimulus
Parent terms: is a response to mechanical stimulus
Child terms with annotated genes: auditory behavior (3)
Aspect: biological process
Evidence codes: IBA biological aspect of ancestor; IEA electronic annotation; ISS sequence or structural similarity

Genes annotated directly (5):
- CHRNA9 (cholinergic receptor nicotinic alpha 9 subunit): involved in, IEA
- LOC121110414 (corticoliberin-like): involved in, IEA
- OTOF (otoferlin): involved in, IBA
- USP53 (ubiquitin specific peptidase 53): involved in, IBA
- ATOH7 (atonal bHLH transcription factor 7): involved in, ISS; IEA

Further genes annotated to more specific terms (3):
STRA6 CNTNAP2 HTT
